# calprotectin complex

Organism: Mus musculus
Source: Gene Ontology annotations
Aspect: cellular component
Evidence codes: IEA electronic annotation; ISO sequence orthology

A protein complex composed of S100A8 and S100A9 and capable of limiting Mn(2+) and Zn(2+) availability at sites of infection. Also binds Ca(2+). Expressed and released by neutrophils and epithelial cells, it exhibits broad-spectrum antimicrobial activity attributed to its metal-binding properties. Endogenous ligand of toll-like receptor 4 (TLR4) and of the receptor for advanced glycation end products (RAGE) initiating signal transduction through NF-kappa-B pathways.

Genes annotated directly (3):
- S100a9 (S100 calcium binding protein A9 (calgranulin B)): part of, ISO
- Gm5849 (predicted gene 5849): part of, ISO
- S100a8 (S100 calcium binding protein A8 (calgranulin A)): part of, IEA; ISO

Identifier: GO:1990660
Parent terms: is a protein-containing complex
